Organism: Schizosaccharomyces pombe
Source: PomBase single-locus phenotype annotations

Genes whose perturbation gives this phenotype (3):
- ntp1 (alpha,alpha-trehalase Ntp1): ntp1-S71A (amino_acid_mutation, Not assayed or wild type, Substance quantification) PMID:15965643; ntp1delta (deletion, Substance quantification) PMID:15965643; ntp1delta (deletion, Enzyme assay data) PMID:9495778; 2 more
- pka1 (cAMP-dependent protein kinase catalytic subunit Pka1): pka1delta (deletion, Substance quantification) PMID:9302019
- tps1 (alpha,alpha-trehalose-phosphate synthase (UDP-forming)): tps1+ (wild_type, Overexpression, Enzyme assay data) PMID:10223994

Phenotype: increased cellular trehalose level during heat shock
A cell phenotype observed in the vegetative growth phase of the life cycle in which the amount of trehalose measured in a cell is higher than normal when the cell is subject to heat shock.
Identifier: FYPO:0001445
Synonyms: increased cellular trehalose level during vegetative growth and during heat shock
Parent terms: is a increased cellular trehalose level during vegetative growth
